Formation of TC-NER Pre-Incision Complex
Homo sapiens, miEAA, miRPathDB Reactome mature

microRNAs (5):
- hsa-let-7e-3p
- hsa-miR-454-3p
- hsa-miR-615-3p
- hsa-miR-653-5p
- hsa-miR-668-5p
